Organism: Homo sapiens
Source: DisGeNET, all sources
Class: Congenital Abnormality

Score 0.1 to 0.3 (26):
- LMNA (lamin A/C)
- RUNX2 (RUNX family transcription factor 2)
- ZMPSTE24 (zinc metallopeptidase STE24)
- ATP7A (ATPase copper transporting alpha)
- BGN (biglycan)
- FGFR2 (fibroblast growth factor receptor 2)
- FLNA (filamin A)
- HOXD13 (homeobox D13)
- IDUA (alpha-L-iduronidase)
- MSX2 (msh homeobox 2)
- TBX5 (T-box transcription factor 5)
- TBX3 (T-box transcription factor 3)
- TWIST1 (twist family bHLH transcription factor 1)
- NAA10 (N-alpha-acetyltransferase 10, NatA catalytic subunit)
- DCHS1 (dachsous cadherin-related 1)
- TRIP11 (thyroid hormone receptor interactor 11)
- FIG4 (FIG4 phosphoinositide 5-phosphatase)
- SRCAP (Snf2 related CREBBP activator protein)
- B4GALT7 (beta-1,4-galactosyltransferase 7)
- FBXL3 (F-box and leucine rich repeat protein 3)
- DYNC2LI1 (dynein cytoplasmic 2 light intermediate chain 1)
- BCOR (BCL6 corepressor)
- XYLT1 (xylosyltransferase 1)
- PORCN (porcupine O-acyltransferase)
- FAT4 (FAT atypical cadherin 4)
- RSPO2 (R-spondin 2)

Score below 0.1, mostly text-mined (2):
PIN1 RPTOR

Disease: Congenital hypoplasia of clavicle
UMLS: C0426799
